Organism: Rattus norvegicus
Source: Alliance of Genome Resources disease annotations
Evidence codes: IEA electronic annotation; IEP expression pattern

Associated genes (6):
- Adamts13 (ADAM metallopeptidase with thrombospondin type 1 motif, 13): marker via orthology, IEA based on ADAMTS13 (Hsa)
- Ahsp (alpha hemoglobin stabilizing protein): marker via orthology, IEA based on AHSP (Hsa)
- Cd40lg (CD40 ligand): marker via orthology, IEA based on CD40LG (Hsa)
- Erbb2 (erb-b2 receptor tyrosine kinase 2): marker via orthology, IEA based on ERBB2 (Hsa)
- Fas (Fas cell surface death receptor): marker, IEP PMID:28501275 | implicated via orthology, IEA based on FAS (Hsa)
- Faslg (Fas ligand): marker, IEP PMID:28501275 | implicated via orthology, IEA based on FASLG (Hsa)

Disease: HELLP syndrome
A severe pre-eclampsia characterized by hemolysis, elevated liver enzyme and low platelet count.
Identifier: DOID:13133
Synonyms: hemolysis, elevated liver enzymes, lowered platelets
Parent terms: is a severe pre-eclampsia; is a syndrome
